# slit diaphragm assembly

Organism: Danio rerio
Source: Gene Ontology annotations
Aspect: biological process
Evidence codes: IMP mutant phenotype

The aggregation, arrangement and bonding together of a set of components to form a slit diaphragm, specialized cell-cell junction found between the interdigitating foot processes of the glomerular epithelium (the podocytes) in the vertebrate kidney, which is adapted for facilitating glomerular filtration.

Genes annotated directly (3):
- inf2 (inverted formin 2): acts upstream of or within, IMP PMID:26086034
- magi2a (membrane associated guanylate kinase, WW and PDZ domain containing 2a): acts upstream of or within, IMP PMID:40563084
- nphs1 (NPHS1 adhesion molecule, nephrin): acts upstream of or within, IMP PMID:40563084

Identifier: GO:0036060
Parent terms: is a filtration diaphragm assembly
